# autosomal dominant vibratory urticaria

Organism: Homo sapiens
Source: GenCC gene-disease validity submissions

Genes (1):
- ADGRE2 (adhesion G protein-coupled receptor E2): limited (unknown, Labcorp Genetics (formerly Invitae)) PMID:26841242 PMID:30445064; supportive (autosomal dominant, Orphanet) PMID:26841242; limited (autosomal dominant, G2P) PMID:26841242 PMID:27406365

Identifier: MONDO:0007447
